Organism: Homo sapiens
Source: Probes & Drugs

Targets (7):
- MAPK1 (mitogen-activated protein kinase 1): biochemical pActivity 4.4
- NPC1 (NPC intracellular cholesterol transporter 1): biochemical pActivity 5.65
- RAB9A (RAB9A, member RAS oncogene family): biochemical pActivity 5.75
- RORC (RAR related orphan receptor C): biochemical pActivity 4.68
- SIRT5 (sirtuin 5): biochemical pActivity 4.69
- SMN1 (survival of motor neuron 1, telomeric): biochemical pActivity 4.95
- TP53 (tumor protein p53): biochemical pActivity 5.0

Compound: WAY-384820
